Relations of Homo sapiens ADGRL1 in curated interaction databases, through Pathway Commons

ADGRL1 interacts with APC (IntAct/BioGRID) [PMID 20936779]; ARMC6 (BioGRID) [PMID 33961781]; ATP6V0D1 (IntAct/BioGRID) [PMID 28514442]; B4GAT1 (IntAct/BioGRID) [PMID 28514442, 33961781]; CACNA1A (IntAct/BioGRID) [PMID 21078624]; CD1B (BioGRID) [PMID 26186194]; CDC42 (BioGRID) [PMID 31871319]; CHRNB2 (BioGRID) [PMID 33961781]; CLEC2D (IntAct/BioGRID) [PMID 28514442, 33961781]; CLN5 (BioGRID) [PMID 33961781]; DISC1 (IntAct) [PMID 31413325]; DLG3 (HPRD) [PMID 10958799]; DLG4 (HPRD) [PMID 10958799]; EDIL3 (IntAct/BioGRID) [PMID 26186194, 28514442, 33961781]; EDNRA (BioGRID) [PMID 33961781]; ELAVL1 (BioGRID) [PMID 19322201]; ENTREP1 (IntAct/BioGRID) [PMID 26186194, 28514442, 33961781]; ENTREP3 (IntAct/BioGRID) [PMID 28514442]; EVA1C (BioGRID) [PMID 33961781]; FLRT1 (IntAct/BioGRID) [PMID 28514442, 33961781]; GP9 (BioGRID) [PMID 33961781]; GPR21 (IntAct/BioGRID) [PMID 28514442, 33961781]; HAX1 (BioGRID) [PMID 33961781]; HLA-C (BioGRID) [PMID 33961781]; HNRNPL (BioGRID) [PMID 28611215].
ADGRL1 interacts with IL2RA (BioGRID) [PMID 33961781]; KCNJ2 (IntAct) [PMID 32541000]; KIF20A (BioGRID) [PMID 31586073]; KLRB1 (BioGRID) [PMID 33961781]; KRAS (BioGRID) [PMID 34079125]; LDLRAD1 (BioGRID) [PMID 33961781]; LPCAT2 (BioGRID) [PMID 33961781]; LSMEM2 (BioGRID) [PMID 33961781]; LYN (BioGRID) [PMID 34079125]; NKAIN1 (BioGRID) [PMID 33961781]; NRG1 (IntAct/BioGRID) [PMID 26186194, 28514442, 33961781]; NRN1 (IntAct/BioGRID) [PMID 28514442]; OR1D4 (BioGRID) [PMID 33961781]; PCDHA12 (IntAct/BioGRID) [PMID 28514442, 33961781]; PCDHGB1 (IntAct/BioGRID) [PMID 28514442, 33961781]; PSMA3 (BioGRID) [PMID 25416956]; RAC1 (BioGRID) [PMID 31871319]; RAC2 (BioGRID) [PMID 31871319]; RAC3 (BioGRID) [PMID 31871319]; RAMP3 (BioGRID) [PMID 33961781]; RHOA (BioGRID) [PMID 31871319]; RHOB (BioGRID) [PMID 31871319]; RHOC (BioGRID) [PMID 31871319]; RHOD (BioGRID) [PMID 31871319]; RHOF (BioGRID) [PMID 31871319].
ADGRL1 interacts with RHOG (BioGRID) [PMID 31871319]; RHOJ (BioGRID) [PMID 31871319]; ROS1 (HPRD) [PMID 10958799]; SCN4A (BioGRID) [PMID 33961781]; SHANK1 (BIND/HPRD) [PMID 10964907]; SHANK2 (HPRD) [PMID 10964907]; SHANK3 (IntAct/BioGRID) [PMID 21653829]; SNX27 (BioGRID) [PMID 34315543]; ST6GALNAC2 (HPRD) [PMID 10958799]; TMED7 (BioGRID) [PMID 33961781]; TMEM130 (BioGRID) [PMID 33961781]; TMEM30A (BioGRID) [PMID 26186194]; TMEM30B (IntAct/BioGRID) [PMID 28514442, 33961781]; TMEM59 (BioGRID) [PMID 33961781]; TMPRSS11B (IntAct/BioGRID) [PMID 28514442]; TOP3B (BioGRID) [PMID 35748872]; TRIM25 (BioGRID) [PMID 29117863]; TSPAN15 (IntAct/BioGRID) [PMID 26686862, 33961781]; TTYH1 (BioGRID) [PMID 33961781]; UPK1A (IntAct/BioGRID) [PMID 28514442]; UPK2 (BioGRID) [PMID 33961781]; VIRMA (BioGRID) [PMID 29507755]; VNN2 (IntAct/BioGRID) [PMID 28514442, 33961781]; VSIG4 (IntAct/BioGRID) [PMID 26186194, 28514442, 33961781]; ZDHHC12 (BioGRID) [PMID 33961781].
ADGRL1 interacts with ZNRF4 (IntAct/BioGRID) [PMID 28514442, 33961781].